Organism: Sus scrofa
Source: Gene Ontology annotations
Aspect: biological process
Evidence codes: IBA biological aspect of ancestor; IEA electronic annotation

Genes annotated directly (3):
- F11 (coagulation factor XI): involved in, IBA; IEA
- F12 (coagulation factor XII): involved in, IEA
- KLKB1 (kallikrein B1): involved in, IBA; IEA

GO term: positive regulation of fibrinolysis
Any process that activates, maintains or increases the frequency, rate or extent of fibrinolysis, an ongoing process that solubilizes fibrin, resulting in the removal of small blood clots.
Identifier: GO:0051919
Synonyms: up regulation of fibrinolysis; up-regulation of fibrinolysis; upregulation of fibrinolysis
Parent terms: is a negative regulation of blood coagulation; is a positive regulation of biological process; is a regulation of fibrinolysis
Regulates: positively regulates fibrinolysis
